# mcm8

Organism: Homo sapiens
Source: Harmonizome dataset GeneRIF Biological Term Annotations
Set type: biological term
Association: gene-biological term associations from literature-supported statements describing functions of genes
Measurement: association by literature curation

minichromosome maintenance complex component 8. The protein encoded by this gene is one of the highly conserved mini-chromosome maintenance proteins (MCM) that are essential for the initiation of eukaryotic genome replication. The hexameric protein complex formed by the mini-chromosome maintenance proteins is a key component of the pre-replication complex and may be involved in the formation of replication forks and in the recruitment of other DNA replication related proteins. This protein contains the central domain that is conserved among the mini-chromosome maintenance proteins. The encoded protein may interact with other mini-chromosome maintenance proteins and play a role in DNA replication. This gene may be associated with length of reproductive lifespan and menopause. Alternatively spliced transcript variants encoding distinct isoforms have been described. [provided by RefSeq, Jul 2013] (NCBI Entrez Gene Database, 84515)

Genes (4):
- MCM7 (minichromosome maintenance complex component 7)
- MCM8 (minichromosome maintenance 8 homologous recombination repair factor)
- MCM9 (minichromosome maintenance 9 homologous recombination repair factor)
- RAD51 (RAD51 recombinase)
